Relations of Homo sapiens DUX5 in curated interaction databases, through Pathway Commons

DUX5 interacts with ACTN2 (BioGRID) [PMID 26816005]; ACTN3 (BioGRID) [PMID 26816005]; CENPE (BioGRID) [PMID 26816005]; CSNK2B (BioGRID) [PMID 26816005]; DES (BioGRID) [PMID 26816005]; DUX3 (BioGRID) [PMID 33961781].